# L2 arrest WBPhenotype:0000082

Organism: Caenorhabditis elegans
Source: WormEnrichr library RNAi Phenotypes WormBase 2018
Set type: genes associated with a phenotype

Genes (14):
- xbp-1 (X-box-binding protein 1)
- cul-4 (Cullin-4)
- acn-1 (Inactive angiotensin-converting enzyme-related protein)
- let-767 (Very-long-chain 3-oxooacyl-coA reductase let-767)
- ddb-1 (DNA damage-binding protein 1)
- eri-1 (3'-5' exonuclease eri-1)
- cel-1 (mRNA guanylyltransferase)
- cki-1 (Cyclin-dependent kinase inhibitor 1)
- vha-5 (V-type proton ATPase 116 kDa subunit a 2)
- ire-1 (Serine/threonine-protein kinase;non-specific serine/threonine protein kinase)
- pan-1 (P-granule-associated novel protein 1)
- pek-1 (Eukaryotic translation initiation factor 2-alpha kinase pek-1)
- kin-3 (Casein kinase II subunit alpha)
- ceh-6 (Homeobox protein ceh-6)
